# PD178318

Organism: Homo sapiens
Source: Probes & Drugs

Targets (4):
- SLC6A4 (solute carrier family 6 member 4): cellular pActivity 8.3
- SLC6A2 (solute carrier family 6 member 2): cellular pActivity 5.92
- SLC6A3 (solute carrier family 6 member 3): cellular pActivity 5.02
- KCNH2 (potassium voltage-gated channel subfamily H member 2): cellular pActivity 5.16
